microRNA set: GO0007596 blood coagulation
Species: Rattus norvegicus
Database: miEAA, miRWalk GO mature

microRNAs (1):
- rno-miR-1-3p
